# Absent reflex

Organism: Homo sapiens
Source: DisGeNET, curated associations
Class: Finding

Associated genes (5):
- PMP22 (peripheral myelin protein 22): score 0.40; CTD; 1 papers
- TTPA (alpha tocopherol transfer protein): score 0.40; CTD; 1 papers
- ABAT (4-aminobutyrate aminotransferase): score 0.30; CTD; 1 papers
- CHRNB2 (cholinergic receptor nicotinic beta 2 subunit): score 0.30; CTD; 1 papers
- ATXN7 (ataxin 7): score 0.30; CTD; 1 papers

UMLS: C0234146
